Organism: Drosophila melanogaster
Source: Alliance of Genome Resources curated wild-type expression

Genes expressed here (5):
- dimm (dimmed): (adult stage, in situ reporter) PMID:29726932; (adult stage, in situ reporter) PMID:22351615; 5 more
- gcm (glial cells missing): (third instar larval stage, in situ reporter) PMID:16242405
- lama (lamina ancestor): (third instar larval stage, in situ reporter) PMID:16242405
- not (non-stop): (larval stage, in situ reporter) PMID:11182084
- Vdup1 (Vitamin D[[3]] up-regulated protein 1): (third instar larval stage, immunohistochemistry) PMID:18262515

Structure: adult lamina marginal glial cell
Specialized ensheathing glial cell of the lamina (Edwards et al., 2012; Kremer et al., 2017). These cells form a contiguous layer at the proximal surface of the lamina and associate with multiple lamina columns (Edwards et al., 2012; Kremer et al., 2017). Their processes extend into the lamina, ensheathing proximal parts of the cartridges (Kremer et al., 2017). They also extend protrusions proximally into the outer chiasm (Kremer et al., 2017). It is between the marginal glial cells and epithelial glial cells that the R1-R6 growth cones terminate (Poeck et al., 2001; Winberg et al., 1992). There are around 100 of these cells per lamina (Kremer et al., 2017).
Identifier: FBbt:00005722
Synonyms: adult lamina ensheathing glial cell; L-EG
Parent terms: is a adult optic lobe ensheathing glial cell; is a adult lamina neuropil associated glial cell; part of optic cartridge
